Organism: Mycobacterium tuberculosis H37Rv
Source: iModulonDB, dataset modulome
Method: independent component analysis of an RNA expression compendium
Expression variance explained: 0.52%

Member genes:
- cyp135A1 (Rv0327c): cytochrome P450 Cyp135A1 [Energy production and conversion]
- ctpG (Rv1992c): cation transporter ATPase G [Inorganic ion transport and metabolism]
- Rv1993c: hypothetical protein [Function unknown]
- cmtR (Rv1994c): HTH-type transcriptional regulator CmtR [Transcription]
- Rv1995: hypothetical protein [Post-translational modification, protein turnover,and chaperones]
- Rv2640c: ArsR family transcriptional regulator [Transcription]
- cadI (Rv2641): cadmium inducible protein CadI [Amino acid transport and metabolism]
- Rv2642: ArsR family transcriptional regulator [Transcription]
- arsC (Rv2643): arsenic-transport integral membrane protein ArsC [Inorganic ion transport and metabolism]
- Rv3054c: hypothetical protein [Function unknown]
- Rv3178: nitroreductase [Inorganic ion transport and metabolism]
- Rv3269: hypothetical protein [Function unknown]
- ctpC (Rv3270): manganese/zinc-exporting P-type ATPase [Inorganic ion transport and metabolism]

iModulon: HPT-2b Induced iModulon
Function: iModulon regulates many genes that are activated by HPT-2b (1-hydroxy-5-R-pyridine-2(1H)-thiones)
Category: Metal Related
Overlap with the known regulon: precision 42%, recall 85%
